Organism: Homo sapiens
Source: DGIdb

Targets (18):
- MAPK1 (mitogen-activated protein kinase 1): DTC
- MAPK3 (mitogen-activated protein kinase 3): DTC
- TUBA1A (tubulin alpha 1a): DTC
- TUBA1B (tubulin alpha 1b): DTC
- TUBA1C (tubulin alpha 1c): DTC
- TUBA3C (tubulin alpha 3c): DTC
- TUBA3D (tubulin alpha 3d): DTC
- TUBA3E (tubulin alpha 3e): DTC
- TUBA4A (tubulin alpha 4a): DTC
- TUBB (tubulin beta class I): DTC
- TUBB1 (tubulin beta 1 class VI): DTC
- TUBB2A (tubulin beta 2A class IIa): DTC
- TUBB2B (tubulin beta 2B class IIb): DTC
- TUBB3 (tubulin beta 3 class III): inhibitor; DTC, GuideToPharmacology
- TUBB4A (tubulin beta 4A class IVa): DTC
- TUBB4B (tubulin beta 4B class IVb): DTC
- TUBB6 (tubulin beta 6 class V): DTC
- TUBB8 (tubulin beta 8 class VIII): DTC

Compound: COMBRETASTATIN A4
